# response to oxidative stress

Organism: Drosophila melanogaster
Source: Gene Ontology annotations
Aspect: biological process
Evidence codes: IBA biological aspect of ancestor; IDA direct assay; IEA electronic annotation; IGI genetic interaction; IMP mutant phenotype; ISS sequence or structural similarity

Any process that results in a change in state or activity of a cell or an organism (in terms of movement, secretion, enzyme production, gene expression, etc.) as a result of oxidative stress, a state often resulting from exposure to high levels of reactive oxygen species, e.g. superoxide anions, hydrogen peroxide (H2O2), and hydroxyl radicals.

Genes annotated directly (76):
- Adar (Adenosine deaminase acting on RNA): involved in, IMP PMID:11254668
- Akt (Akt kinase): involved in, IMP PMID:17895391
- alph (alphabet): involved in, IMP PMID:19064708
- Atg1 (Autophagy-related 1): involved in, IGI with puc PMID:19540338
- Atg6 (Autophagy-related 6): involved in, IGI with puc PMID:19540338; IMP PMID:19540338
- ATPsynD (ATP synthase, subunit D): involved in, IMP PMID:25220459
- ben (bendless): involved in, IMP PMID:24162658
- bsk (basket): involved in, IMP PMID:19627268
- CatB (Catalase B): involved in, IEA; ISS
- CG12896 (uncharacterized protein): involved in, ISS
- chrb (charybde): involved in, IMP PMID:15545626; IEA
- Cln3 (Cln3): involved in, IMP PMID:21372148
- cnc (cap-n-collar): involved in, IMP PMID:18194654
- Crtc (CREB-regulated transcription coactivator): involved in, IMP PMID:18460334
- CYLD (Cylindromatosis): involved in, IMP PMID:17765686
- Cyp1 (Cyclophilin 1): involved in, IMP PMID:30297105
- Cyt-b5 (Cytochrome b5): involved in, IMP PMID:29214051
- Daxx (Daxx-like protein): involved in, IGI with dj-1beta PMID:23593018; IMP PMID:23593018
- DJ-1alpha (DJ-1alpha): involved in, IMP PMID:16139214; IMP PMID:16155123; IDA PMID:17651920; IBA; 1 more
- dj-1beta (dj-1beta): involved in, IMP PMID:16139213; IMP PMID:16139214; IMP PMID:16203113; IMP PMID:16894167; 5 more
- ebi (ebi): involved in, IMP PMID:22666340
- fbl (fumble): involved in, IMP PMID:24058333
- Fer2 (48 related 2): involved in, IMP PMID:25340742
- fh (frataxin): involved in, IMP PMID:20460268
- foxo (forkhead box, sub-group O): involved in, IMP PMID:17895391
- Gdap2 (Gdap2): involved in, IDA PMID:30084953
- Gtpx (Glutathione peroxidase homolog with thioredoxin peroxidase activity): involved in, IMP PMID:12715897; IEA
- hang (hangover): involved in, IMP PMID:16094367
- Ho (Heme oxygenase): involved in, IBA; IEA
- Hsp22 (Heat shock protein 22): involved in, IMP PMID:14734639
- inaE (inactivation no afterpotential E): involved in, IMP PMID:24889782
- InR (Insulin-like receptor): involved in, IMP PMID:17895391
- IP3K1 (Inositol 1,4,5-triphosphate kinase 1): involved in, IMP PMID:12398933
- Itpr (Inositol 1,4,5,-trisphosphate receptor): involved in, IMP PMID:12398933; IGI with MCU PMID:28726639; IMP PMID:28726639
- Keap1 (Keap1): involved in, IMP PMID:18194654
- loco (locomotion defects): involved in, IMP PMID:21255223
- MCU (Mitochondrial calcium uniporter): involved in, IMP PMID:28726639
- Mekk1 (Mekk1): involved in, IMP PMID:16611243
- Mnn1 (Menin 1): involved in, IMP PMID:16260610
- mol (moladietz): involved in, IMP PMID:20567495
- Mrp4 (Multidrug resistance protein 4): involved in, IMP PMID:25474322
- MsrA (Methionine sulfoxide reductase A): involved in, IMP PMID:20655917
- Mt2 (Methyltransferase 2): involved in, IMP PMID:20679393
- Naam (Nicotinamide amidase): involved in, IMP PMID:18678867
- Naprt (Nicotinate phosphoribosyltransferase): involved in, ISS
- Nf1 (Neurofibromin 1): involved in, IMP PMID:17369827
- NLaz (Neural Lazarillo): involved in, IMP PMID:19390610
- Oamb (Octopamine receptor in mushroom bodies): involved in, IMP PMID:24923784
- p38a (p38a MAP kinase): involved in, IMP PMID:21737674
- park (parkin): involved in, IMP PMID:15911761; IMP PMID:21383066
- per (period): involved in, IMP PMID:18627767
- Pi3K92E (Phosphatidylinositol 3-kinase 92E): involved in, IMP PMID:16155123
- Pink1 (PTEN-induced putative kinase 1): involved in, IMP PMID:16938835
- Prx2 (Peroxiredoxin 2): involved in, IMP PMID:21316590; IBA
- Prx4 (Peroxiredoxin 4): involved in, IMP PMID:23271054; IBA
- Prx5 (Peroxiredoxin 5): involved in, IMP PMID:19128239
- puc (puckered): involved in, IMP PMID:14602080; IMP PMID:19540338
- Ric (Ras-related protein interacting with calmodulin): involved in, IMP PMID:21737674
- rut (rutabaga): involved in, IMP PMID:17369827
- S6k (Ribosomal protein S6 kinase): involved in, IDA PMID:19917724
- scyl (scylla): involved in, IMP PMID:15545626; IEA
- SdhC (Succinate dehydrogenase, subunit C): involved in, IMP PMID:17854771
- Sid (Stress induced DNase): involved in, IMP PMID:25083901
- Sod1 (Superoxide dismutase 1): involved in, IMP PMID:18508973; IMP PMID:22672579
- Sod3 (Superoxide dismutase 3): involved in, IMP PMID:21635891
- srl (spargel): involved in, IMP PMID:25071841
- sun (stunted): involved in, IMP PMID:15133470
- TFAM (mitochondrial transcription factor A): involved in, IDA PMID:23206694
- Thor (thor): involved in, IMP PMID:16055649
- TotA (Turandot A): involved in, IDA PMID:11409894
- TotC (Turandot C): involved in, IDA PMID:11409894
- TotX (Turandot X): involved in, IDA PMID:11409894
- TotZ (Turandot Z): involved in, IDA PMID:11409894
- Trap1 (Trap1): involved in, IMP PMID:23328674
- Trx2 (Thioredoxin 2): involved in, IMP PMID:17567437
- Ucp4A (Uncoupling protein 4A): involved in, IMP PMID:25145627

Genes annotated directly: involved in, IEA (13):
Cat cd CG10211 CG4009 CG42331 cysu Duox Gpxl Irc Pxd Pxn Pxt SelR

Genes annotated directly: involved in, IBA (4):
Prx3, CG5149, Prx1, mtd

Further genes annotated to more specific terms (31):
- Atg18b (Autophagy-related 18b)
- Atg9 (Autophagy-related 9)
- Ccs (Copper chaperone for superoxide dismutase)
- CG30487 (uncharacterized protein)
- CG31659 (uncharacterized protein)
- CG5056 (uncharacterized protein)
- Chchd2 (Coiled-coil-helix-coiled-coil-helix domain containing 2)
- Ddc (Dopa decarboxylase)
- GLaz (Glial Lazarillo)
- Grx1 (Glutaredoxin 1)
- Grx1t (Glutaredoxin 1, testis-specific)
- Gyc88E (Guanylyl cyclase at 88E)
- Gyc89Da (Guanylyl cyclase at 89Da)
- Gyc89Db (Guanylyl cyclase at 89Db)
- Idh (Isocitrate dehydrogenase)
- Karl (karl)
- Lon (Lon protease)
- MTF-1 (Metal response element-binding Transcription Factor-1)
- mth (methuselah)
- Ogg1 (8-oxoguanine DNA glycosylase)
- p38b (p38b MAP kinase)
- PCNA (Proliferating cell nuclear antigen)
- PCNA2 (Proliferating cell nuclear antigen 2)
- ple (pale)
- rl (rolled)
- Rsod (Related to Sod)
- sesB (stress-sensitive B)
- Sirup (Starvation-upregulated protein)
- Sod2 (Superoxide dismutase 2 (Mn))
- spz (spatzle)
- Srx (Sulfiredoxin)

Identifier: GO:0006979
Parent terms: is a response to stress
Child terms with annotated genes: response to reactive oxygen species (31); cellular response to oxidative stress (38)
